Jeune syndrome
Homo sapiens, Enrichr library Rare Diseases AutoRIF Gene Lists

Set type: genes associated with a disease
Resource: https://amp.pharm.mssm.edu/geneshot/

Genes (47):
ARL13B, CEP120, CEP290, CFAP410, COIL, CSPP1, CTNS, DYNC1H1, DYNC2H1, DYNC2I1, DYNC2I2, DYNC2LI1, DYNLL1, DYNLT2B, EVC, EVC2, FRY, GLI2, HNF1B, HP, IFT122, IFT140, IFT172, IFT43, IFT80,
IFT81, INVS, KIAA0586, MATN3, NEK1, NPHP1, ONECUT1, PIBF1, PIGA, POC1B, POLE, PRPF31, PRPF6, PRPF8, SBDS, SHH, TLR3, TLR4, TMEM67, TTC21B, WDR19, WDR35
